Gene set: PMC3882527 F5
Species: Homo sapiens
Database: Enrichr library PFOCR Pathways 2023
Study: PMC3882527
Set type: genes read from a pathway figure of a published paper
Resource: https://pfocr.wikipathways.org/

Genes (14):
- RHOC (ras homolog family member C)
- CFL1 (cofilin 1)
- GSN (gelsolin)
- TPI1 (triosephosphate isomerase 1)
- S100A11 (S100 calcium binding protein A11)
- FLNB (filamin B)
- ATP1A1 (ATPase Na+/K+ transporting subunit alpha 1)
- VIM (vimentin)
- DSTN (destrin, actin depolymerizing factor)
- RAC3 (Rac family small GTPase 3)
- S100A11-PS
- DES (desmin)
- CAPN2 (calpain 2)
- CAP1 (cyclase associated actin cytoskeleton regulatory protein 1)
